pathology
Homo sapiens, Harmonizome dataset GeneRIF Biological Term Annotations

Set type: biological term
Association: gene-biological term associations from literature-supported statements describing functions of genes
Measurement: association by literature curation

Genes (498):
NSUN4, SORL1, TSC1, RETNLB, PPARGC1A, PCA3, ENPP2, SP1, FGG, ECM1, FUS, HDAC5, CD209, CXCR4, CD38, ITGAV, GAD1, DLG1, GPER1, F5, HSPA5, MYH11, ZFYVE27, PRNP, PF4,
PTK2, CXCL10, COL25A1, FOS, TNNT2, ARMS2, TIMP1, QPCT, DDC, OTX2, PROM1, CTSA, TCF3, GRM1, PSEN2, CRYAB, APOH, IRF5, HCRT, CCR6, VEGFA, UBIAD1, APOA1, VCAM1, HTT,
LAMP2, PADI2, FMR1, APOD, APOE, TLR3, SOD1, CTSD, PARK7, S100B, PSEN1, DTNBP1, CD14, OSTM1, HLA-G, FUBP1, PKP4, CCN5, PRKAR1B, HMOX1, IL31RA, NUB1, GAL, TLR7, MME,
TREX1, RAP1A, IGF1, ABCA1, NOS3, KCNIP3, IL22, MIR221, BCR, FCGR3B, SOST, TFAP2A, ARG1, PIK3CA, CHRNB2, NQO1, GMFB, APOB, CASP2, SMAD1, TERT, ICAM1, FOXP3, F2R, SEMA4A,
UBQLN2, TCN2, GATA2, MMP25, CD101, SERPINE1, TNFRSF1A, PTPN11, ECE1, AREG, MST1R, ELAVL1, SOCS3, BMP6, POLG, KLRC1, TREM2, TREM1, GZMB, CX3CL1, TEKT2, CTLA4, MICA, PQBP1, PTX3,
CD44, HMCES, GUSB, C5AR1, KRAS, ARSA, TPI1, OTSC2, ADAM9, HSPA2, OPA1, PIN1, TRPV4, PTGER3, GP6, CNP, SCO2, LAMB2, MFN2, COL5A1, IFNGR2, CIC, HSPB8, VWF, MECP2,
APBB1, ELOVL4, PRPF40A, PDE11A, BIN1, NFE2, CDK5, CXCL13, OPTN, CACNA1F, HTR1B, DUX4L1, TF, SNCB, CRHR1, SPTA1, ADAMTS14, SOX10, ABCC9, LOX, GUCA2A, EIF4G1, SNCA, CDK5R1, CFH,
IGF1R, SMAD2, PRKACA, ERCC1, FAM20A, BIRC5, TNFRSF18, NPY, UGT1A1, PINK1, MTOR, ASCL1, DCN, MAPKAPK2, OSMR, BCL11B, TMEM59, SNAP25, MAOA, HSPD1, AQP4, DPP10, HSD17B10, DAOA, CCL2,
NGFR, PTGS2, SCRIB, PSIP1, TOP2A, FOLH1, TLR9, DTNA, FLG, FTL, CRISP3, TNF, POU5F1, FHL1, MIR155, BAK1, ZEB2, SEMA3A, LCN2, IL6, DSP, AKT1, RELN, GJB2, FXN,
VHL, TRD, BCL2, FOXL2, ACE, PPP1R9B, TNFSF18, DGUOK, CDX2, GRN, BCHE, KDR, HOXD9, COCH, FTMT, ALDH7A1, IAPP, LETM1, LGALS1, MIF, ITGB3, HTR3A, TNFSF13B, ADIPOQ, CHRNA4,
SIX1, SERPINA1, GHR, SLC1A3, CXCR5, TCF4, SIGMAR1, DOCK2, ATM, EZH2, WNT10A, FRG1, IFNGR1, CLCN2, SHANK3, COL3A1, ERBB2, IFNG, IL10, SNRNP70, DEFB4A, ENG, FHIT, SLC30A1, ITGA2B,
MBNL1, BAX, SNTA1, F10, SCN1A, MTNR1A, STX11, CYP19A1, HTRA2, CCL20, PTPN1, ATP6AP2, NPC1, CYP2C19, ACSBG2, DRD2, LTF, NGF, BRCA1, ATF4, MAPT, IL1RN, KRT12, SELPLG, LDLR,
VCAN, SQSTM1, ADAM10, GBA1, SMN2, WT1, SCARB2, NLRP3, HIF1A, AFF2, TNK2, CFTR, EGFR, PRMT1, DKK1, CAPN1, CCL13, TPP1, NR1H3, VPS4A, TMEM106B, KDM1A, ID3, PKP1, AGER,
ADCYAP1, C9orf72, GPR17, CCR8, PABPC1, MIR26B, PAX6, HLA-DRB1, CRP, NCR2, MDGA1, SLC30A6, MIR21, RET, BACE1, MTHFR, CCL5, AGT, AHR, AOC3, CYP2C18, ODC1, TARDBP, TBX20, UTRN,
PLA2G10, CHRM2, MMP1, DAPK1, AHNAK, CCN2, PSMD9, PTHLH, FYN, NRDC, CHRNA7, HSPA4, CCL7, JUN, KIF5A, IL23A, CXCL1, TGFB1, PPP2CA, CAPN2, SGMS1, TRG, LGALS3, RPE65, MMP3,
PGR, CLN3, ABCA4, SLN, NTS, B4GALT7, IL13, LMNA, THBS1, ADAMTS4, ANXA6, ANXA5, SCG5, APP, SPP1, CASP8, STMN1, TIMP2, GATA1, CDKN2A, ST14, VCP, ANGPTL8, KLRC2, CD59,
MAP2, MMP14, CD1A, APOA5, PYY, SMAD3, FBN1, G6PC3, ABCA3, NF2, PUF60, DMD, NTF3, OLR1, MMP9, MIR146A, PRKN, ATXN7, EGR1, CLN5, PLP1, SLC25A14, CD68, CDK5RAP2, AGFG1,
HMGB1, TNFRSF11B, NPHP1, ABL1, COL8A2, CES2, TWIST1, ADORA1, RB1CC1, EDN1, TNFAIP3, NR1H2, BSG, SYN1, CALB2, FAF1, FCGR2C, MKI67, CYB5R4, IL1B, CD34, NEWENTRY, NCAM1, CSF2, CEP290,
VIM, BDNF, NTRK2, PRPF31, ADARB1, MS4A6A, LRRK2, COL10A1, LOC643387, TSC2, BECN1, MAPK14, STAT4, CYP1B1, FANK1, IGFBP1, SMN1, CXCL12, LEP, IMP3, ATP13A2, KCNJ10, CRNN, PRPF6, GAD2,
ADAM12, A2M, IL15, CDKN1B, EMD, USP6, NKX2-1, ADAMTS5, SRSF1, IL17A, GSK3B, NOTCH3, MMP2, OSM, SCN5A, SPARC, SLC30A4, UBB, PTPA, PAPPA2, MATR3, CUL9, NBN
